HP_KETOACIDOSIS
Homo sapiens, MSigDB 2026.2.Hs, Human Phenotype Ontology

Ketoacidosis. Acidosis resulting from accumulation of ketone bodies. [https://orcid.org/0000-0002-0736-9199]

Exact source: HP:0001993

Members (42):
ABCC8 ACAT1 ACSF3 APPL1 ATP5F1D BLK BTD CA5A CEL CIDEC CLCNKB CYC1 DBT DLD EIF2AK3 FXN GCK GK HNF1A HNF4A HYMAI IARS2 IL6 INS INSR
IVD KCNJ11 KLF11 MCCC2 MMADHC MMUT MRPL3 NEUROD1 OXCT1 PAX4 PDX1 PLAGL1 SHOX SLC12A3 SLC16A1 SUGCT ZFP57
